# bis(5'-nucleosyl)-tetraphosphatase activity

Organism: Bos taurus
Source: Gene Ontology annotations
Aspect: molecular function
Evidence codes: IEA electronic annotation

Catalysis of the hydrolysis of P(1),P(4)-bis(5'-nucleosyl)tetraphosphate into two nucleotides.

Genes annotated directly (1):
- NUDT2 (nudix hydrolase 2): enables, IEA

Further genes annotated to more specific terms (1):
ENPP3

Identifier: GO:0008796
Parent terms: is a pyrophosphatase activity
Child terms with annotated genes: bis(5'-nucleosyl)-tetraphosphatase (asymmetrical) activity (2)
